Organism: Candida parapsilosis CDC317
Source: Gene Ontology annotations
Aspect: biological process
Evidence codes: IEA electronic annotation

Genes annotated directly (1):
- RBK1 (putative ribokinase): acts upstream of or within, IEA

GO term: D-ribose metabolic process
The chemical reactions and pathways involving D-ribose (ribo-pentose). As beta-D-ribofuranose, D-ribose forms the glycose group of all ribonucleosides, ribonucleotides and ribonucleic acids, and also of ribose phosphates, various glycosides, some coenzymes and some forms of vitamin B12.
Identifier: GO:0006014
Synonyms: D-ribose metabolism
Parent terms: is a pentose metabolic process
